# Paraflocculus, granular layer

Organism: Mus musculus (genes given as human orthologs)
Source: Harmonizome dataset Allen Brain Atlas Adult Mouse Brain Tissue Gene Expression Profiles
Set type: tissue
Association: gene-tissue associations by differential expression of gene across tissues
Measurement: gene expression by in situ hybridization

High expression (1644):
ZSWIM8, IBTK, ERMARD, RHBDD1, CGA, ANKRD42, ELMOD2, MITD1, ZHX3, SSU72, CBFA2T3, CEP95, ZNF169, CPN2, RINT1, CSE1L, IRF2BP1, CDCA5, FKRP, OSBP, RIC1, TBL1X, POU5F1, PITPNM3, SRCAP,
AGER, DDX31, ZFP82, ZNF717, INPP5B, AMBRA1, LYAR, GCM2, SOS2, RBFA, ST8SIA6, C1QTNF7, SPRY4, RSPH6A, DELE1, BOLA3, TATDN2, ZC3H12A, UBE2L3, GSTM2, SIK2, MAMDC2, LYPLA2, KCNK10, PCDHGA4,
TKT, THAP11, CCDC171, KIF13B, GPBAR1, SUCNR1, RAPGEF4, TUSC2, ADAM10, FAP, CTBP2, DZIP3, NHS, STK10, PIGV, SOS1, GCM1, CMKLR1, RHBDF1, PLA2G4D, PRKX, SUSD6, TERT, NPPC, LMX1A,
DTD2, CCDC33, RHOJ, NFE2, RBM20, HEY1, FNDC10, HOXC13, TLR8, RCVRN, RUBCN, H1-0, GPR33, CD37, ANKRD52, GPR142, ZNF641, PSEN2, HEYL, CPPED1, STRC, ALG3, DRC5, WRAP53, PPP1R15B,
PCDHGA5, MIDN, ZNF488, TRMO, MFSD11, ITCH, CYP2C8, PCCB, GIMAP4, TEX13A, PIWIL1, ZNF219, FAM167A, SP7, CREB3L4, SOWAHB, SEC14L2, ECM2, SOX30, MYBL2, SFXN4, SSH2, AIFM3, ARHGEF5, TCF20,
XCR1, ZNF316, SLC9A5, CTNNA2, SERTAD2, GAMT, TMEM174, MYADM, RAB19, STOM, MSH5, ASAH2, FSD2, PEX10, SNRK, SDR9C7, HIC1, LNX2, MYOG, ZNF646, MINDY2, FUNDC2, FOXH1, TIGD5, C19orf67,
MON1A, ARAP3, SPEM2, MYO3B, LARP6, CYP4A22, HOXC5, LRRC32, FOXP3, COX6B2, NUMBL, LCN2, CBX6, RBPJ, TBXT, TAF3, MAZ, MEN1, ZNF710, CELSR1, PLAG1, CCDC70, SVOPL, HOXD3, PLA2G5,
ADPRM, PRX, IL25, PYGO2, PELP1, CABP5, SOX14, NXPH3, PHF8, CRTC1, LMNB2, ZNF319, ROMO1, RPRD1B, SH2D1B, ARFRP1, EPG5, TMEM234, MARCHF4, FKBP5, PDX1, SAMD8, CD6, TOGARAM2, TMEM145,
DIMT1, ISY1-RAB43, TMEM170A, USP24, SPATA32, SLC25A42, STMN2, IZUMO1R, HEG1, AARD, ZIC2, KLHL3, PAG1, MED22, ADAMTSL1, PARP6, ZNF3, AOAH, DBX2, ENDOV, DNAJC12, XKR5, VPS33A, MESP2, ORC4,
SEPTIN3, NFATC4, BRPF1, RYK, PCDHGB4, CIPC, CTRB2, DGKK, CHST4, PTGIS, XYLB, SMAGP, IGLON5, GID8, MORC2, SLC25A16, LIMD1, WWC2, AKT2, CCL3L3, UCMA, MAST2, MEI1, ZMPSTE24, P2RY13,
ZBTB4, CFAP184, GRIK2, SIKE1, HTRA2, ZC3H4, TAF6, C9orf78, SLC25A17, GOPC, SPTBN1, SSC5D, FOXO4, SP6, TAS2R14, TACC3, IFNGR1, GFY, TMEM230, MED10, SSH1, ZIC4, MNAT1, MED12, SPATA21,
TRPC7, OPA3, CNOT3, DMC1, TFAP2D, EMC10, SMG7, OR4M1, TGIF2, ST8SIA2, SAMD4B, PLEKHG5, CNNM4, SNX17, OLR1, MYOD1, MAF1, GAL3ST3, FAM162B, CXXC5, ZMAT2, TMEM225, MPP7, PYGO1, CNPY1,
SLC34A2, ZNHIT6, G6PC2, KDM5C, FNBP1, BOC, CNKSR3, CCDC169, ASXL2, JPH4, CXCR6, A1CF, PTCHD1, GATA4, FOXA2, SPHKAP, FOXF2, TTC28, FANCG, CD40, DNM3, CD68, TREH, PTAFR, TMEM154,
TOR3A, POU2AF2, TNIP3, KHSRP, TMEM109, SHANK2, FOXO3, KRT40, COX11, TMEM121B, PTPRB, SPC24, RASAL3, CDKN1B, MS4A13, HOXB9, CIMIP2B, SCNN1A, APOOL, PM20D1, PDE11A, POU2F1, ADGRF2P, NFE2L3, PXK,
PIWIL2, SPATA31G1, INSIG2, SLC35D4, APEX2, DNASE2B, STK32B, KRT84, AVEN, HOXD1, FBXW8, ETV4, ERVFRD-1, SAXO5, LCLAT1, TIMM44, ARL11, TBX10, TNXB, NCKAP5, ZHX2, CIB4, RNF25, OAZ3, RNF182,
LRRC2, TRPT1, PRRG2, ZFP36L1, MLEC, PCDHGB6, TAF1C, MFAP1, TMEM245, ZNF428, SH3BP1, PTPRN2, DUSP9, KDM7A, LOC390937, PNPLA1, PCDHGA7, UBR7, CNTFR, MARCHF10, NKAIN1, CLPSL2, GMIP, FAM117A, TCOF1,
MMP25, PRSS33, NHERF1, ANKRD40, BDKRB1, SIGMAR1, PROKR1, FOSL1, KIRREL1, SELPLG, ZNF560, FMO4, MYCT1, ARID4B, PPP2R1B, PROK2, ZC3H12B, CPAP, MZB1, CPTP, AFG3L2, PRSS22, XKR8, CATSPER1, PNPLA3,
GABRA6, SOX6, ABCA8, MUC6, CD226, SPEM1, ZFP28, WARS1, GPR20, ZBTB46, WIPI1, ETS1, VAX2, SYNPO, LPAR4, SNAI1, RPA2, A4GNT, ATF5, KPNB1, ARHGAP31, SMIM24, SYVN1, FOXD3, PRICKLE3,
MAX, CDH15, ACR, RAB43, CCDC63, KIF16B, MLXIP, SMARCC2, C1orf116, ZNF608, EPC1, ASTL, LPCAT3, SH3RF2, SPAM1, SEC16A, AMER3, LRRC52, TMA7, CCNI, PLCH2, H2AJ, SMTNL2, MPV17L2, CDC42EP1,
SEPTIN2, PITPNM1, PTGIR, SAPCD2, CCDC97, PIK3R3, HECTD4, SFTPA1, ADAM2, CHRND, LY6G5C, CITED2, LOC728763, TMC5, SLC12A5, ZNF865, NABP2, ZCCHC4, PWWP2A, PYCR1, ABCA6, ZNF593, PRR15, WIPF1, GPR160,
CTF1, UTP18, CPSF7, WSCD2, SHPRH, TMEM100, SH2D4B, GOLGA1, TAS1R1, ARHGAP33, PPFIA1, PSORS1C2, HIPK1, KCNK18, LHFPL1, KY, EMCN, SUZ12, NCOA3, ALG10, RTEL1, CYP20A1, SETD2, UIMC1, TMEM91,
GNA12, PCDHGA8, PPP1R10, FUT1, DMRT1, GLS2, MEAF6, MAGEB1, CXCR5, COL4A6, ARK2N, CD151, BLK, GATA6, OTOG, BTG1, RCOR2, TICRR, HSD17B14, C1QTNF9B, AUNIP, ARK2C, SLC12A7, UBTD1, DYNLRB2,
FHIP1B, CYYR1, TXNL4B, RAB5B, PCF11, PURB, NAA50, LOC100130301, PLCZ1, INSM1, TREML1, POLR2E, CILK1, SAMD7, TARM1, COL27A1, SCYL3, MED16, ZC3HAV1, IP6K2, LUZP2, RGMA, GALR3, NCAPD2, EXO5,
SLC10A7, AMELY, OR51B6, HHEX, SMC1B, MMP24, FGF6, LALBA, PLCB4, LY6G6C, XAB2, APAF1, PCGF1, DNAL4, ABL1, ADAMTS12, CDT1, RBL2, PRKAA2, EPB41L1, LCP1, RSPO4, IQGAP3, TAS2R40, ARRB1,
LYPLA1, PSCA, KPNA6, G6PC3, TNFRSF1A, STAT6, FKBP8, CRTC2, TRIL, PTPN9, USP35, VGLL1, PLPP6, NPM2, LILRB3, ASRGL1, ABCG1, RAB4A, TTYH3, DGKD, NUMB, NRTN, RIMS1, ADISSP, SERPINB9,
ZNF526, POLD4, CACTIN, RBM15B, PAK2, DEPDC5, SLC13A4, ALOX5AP, CYBB, PRAG1, SLC16A11, C20orf173, SCAMP2, BATF2, VASN, DOCK5, PODNL1, ACER2, ZCCHC8, ZDHHC6, IL2RB, RGL3, DIDO1, ATL2, HOXD8,
COA4, C8orf76, OFD1, TNFSF12, ZBTB22, PPM1J, JPH1, CUL3, TAS2R39, YPEL2, MTUS1, TSPEAR, TSPAN9, USP28, ESRP1, E2F7, CHD7, ZC3H3, POLR1B, NPNT, TMEM37, FKBP14, SIGLEC10, MEX3A, MTMR9,
RASGRP4, FBXL21P, CCDC9, CEP295NL, SOX9, ASIC1, PJVK, ZP3, TMEM186, NAPEPLD, ELK3, SP2, SAXO2, PROP1, RBM47, HPS4, PCED1A, HTR4, MAP3K12, WRN, EIF4E3, PSPC1, OR4D6, ISX, TMEM205,
TP53I11, BCL6, INTU, RTTN, ENTPD2, PXMP2, ATXN7L1, SYNE2, C12orf42, EHMT2, ZER1, ADGRA2, ERC1, IL13, CD200R1L, HOXB1, CD300A, TMEM120A, VPS9D1, PCDHGB7, ARHGEF17, SOFU1, ICOS, MTA1, ROR2,
MFSD2A, LURAP1, TEAD1, B2M, LCOR, LRIF1, UTS2R, OR11L1, ZRANB1, MAP7D1, MYL1, NAGA, TFE3, CARD6, ANXA6, PLA2G2F, ARFGAP1, KLHL41, STAP2, MORC4, SNAI2, KRABD3, GPR132, WDR82, PIK3AP1,
GRM4, ZDHHC13, PDIA4, CD79A, ADGRF3, HOXA7, SKI, RBM15, CHEK2, FADS1, ERO1B, DYNLT1, ALKBH4, RNF43, DHRS4, CARD19, AADACL4, C15orf61, GCKR, ZNF282, CBLB, KRTAP13-2, LMX1B, CD248, GPR137C,
SULT1C3, IL16, FERRY3, ADPRHL1, SETD1A, FBXL19, NFIC, CDHR5, GARIN5B, MRPS5, ANKUB1, CD28, COMMD7, POU3F4, RUNDC3B, CASR, MICAL3, HEPACAM2, TIPE2, C1orf198, CBLN3, TMC7, ASTN2, DNAJB13, ITFG2,
MREG, TMEM177, PPP1R13B, ZMIZ1, ROM1, TAS1R2, LAMTOR1, SLC5A6, DUSP5, LPAR2, CYSLTR1, DAO, PHLDB1, DUSP4, SLC36A3, ASB2, WDR41, KCTD21, NKTR, ACKR5, SYNPO2L, PAGR1, CNKSR2, GIPR, ELAVL3,
STAG1, B3GNT2, RADIL, NREP, NOBOX, PRELP, PDP2, DENND10, PRAM1, CA7, USP36, SLC22A6, TMC8, YAE1, E2F2, PUM2, ADCK2, CAND2, MAPKAPK2, POMC, GJD4, CORO2B, GFM2, OTUD7B, KCNT1,
GPRC5C, BORA, MLLT1, SPTA1, ARHGEF12, CCR6, LIM2, BOP1, RBM8A, CA5B, KCTD14, NCK1, SNX24, CCNK, SRRT, SCN11A, MAPKAPK3, IAPP, RPS6KB2, HYCC1, POU2F3, KLF4, PTDSS2, PER2, PPM1D,
CDC37, SCNN1B, ZNF598, PRPF38B, LIN7A, NOL10, RPP25L, DVL1, SHISA2, TMEM42, FAM217A, ZAN, NFYA, CFLAR, TRIM56, TRIM3, DPF3, SLC25A44, MAN2A2, TIE1, SERPINA5, NFIA, CCNG2, FGD2, GTF3C4,
SLC35C1, RHBDF2, CHRDL1, LGR5, ATN1, CNIH4, CHERP, GP1BA, PCMTD2, TXLNB, TRIML1, MAB21L2, CDH1, F9, TLX3, EXOC7, OXGR1, CRHR1, FAHD1, ARHGAP21, HORMAD2, THOC2, SRPK1, SMC6, IGF2BP2,
CIRSR, SLC2A10, EHBP1, CCR5, ZMAT5, RPS6KA1, GAPT, MTCH2, LTF, FARP1, IL21R, TGFBR2, SLC25A30, IL12B, PAX1, DCAF12, KCNJ9, RS1, SLC1A6, FABP2, PNISR, PGCKA1, HTR5A, CCR9, IRGM,
LGALS9B, GPN2, GNG13, GRXCR2, FIGNL1, CNOT4, PRKAG3, SOST, ETV1, MRPL58, TBX3, PPP1R3A, CASS4, CLCA1, ELMO3, BRF1, ECD, KIF23, MOB3A, REL, RHOD, RAD21, HSPA12B, ASPH, SMIM1,
ERLIN2, NEIL3, NXNL2, GTF2E2, PCDH10, SPHK2, ZP1, TEX44, KDM8, SLC35D2, ZC3H8, STX1B, NRROS, SKA1, IL17RD, PIRT, GDNF, TAF4B, CCND1, KMT2C, POLE2, CABLES1, LFNG, FLVCR1, ARMC7,
PFKFB4, SH3GL1, VSIG4, GARIN1B, FAAP20, TBC1D7, MMP14, FXYD1, ALS2, SAMD10, OCLN, IL6, NEUROD1, FUT4, EFNA1, RRP1B, RTL4, MUTYH, PCDHGC3, CELF4, TEK, ARHGEF19, KCTD12, CA4, BCAR1,
HEPH, SLC20A2, LGR6, XRCC1, LSMEM1, INHA, MFSD2B, CXCR1, FAM110D, C1orf115, CLEC11A, OOEP, ADGRA3, ANKRD26, MYRIP, SRGAP2, CDK5R2, ARMH3, LOC646862, VAMP3, MAP7D3, ETFRF1, PIM1, DLX5, TMBIM1,
ENPEP, MYOM2, PALM, NFIX, KLRB1, SCYL2, ATXN7, WDSUB1, FGD3, ZBTB35, ST3GAL2, PIGA, TLE3, AAAS, ITIH5, RMND1, SYNRG, C5orf47, BHLHA9, SLC25A19, PLXNB2, CABP4, ADGRE1, GRB7, LPXN,
TSLIG3A, KLF5, PBX2, SLC22A4, H1-8, GATA3, C1orf21, ABT1, SHH, DARS2, TICAM2, STK11, MEF2D, MTHFD1L, PI16, CCL2, SPATA3, PLSCR4, GZMH, CCDC28B, ZNF445, PRR29, TRIR, MFRP, SYNDIG1L,
UBA7, DHDH, SNRNP200, MYCL, TSPAN33, PSMD10, ADGRG4, UTRN, STK17B, MYBPC1, FBXO16, DHX33, ARSB, TRIM71, COL22A1, PES1, RPL3L, TONSL, MPIG6B, KRT82, LRRC39, RBP1, COQ10A, RIMKLA, CDC42BPA,
RAB3D, UBL5, PRR23A, ATG4C, TPK1, LTBR, GRID2, HEY2, TSTD1, TRIM29, CD177, GPR119, UPK2, ESS2, PCLAF, KRT23, PLEKHO1, ATP4A, CPXCR1, QRFP, GYPC, GRIN2C, JMJD1C, KLHL30, CARD9,
NUAK2, GOSR1, SYNDIG1, SMARCE1, CA14, DAB2IP, LGI4, SLC26A6, SHANK3, NCOA2, MIA3, TMTC2, L3MBTL3, CNNM1, IRGC, ZDHHC5, IWS1, LXN, CDC42BPB, SPATS2, DAZ2, ZNG1A, FBXO46, IFIT2, TDRD9,
POU2AF3, KMT2E, PCP2, JARID2, EXPH5, SMG1, KYNU, TNMD, GDF10, COA5, TOB1, CTDSP1, RPRD2, GNPNAT1, DACH1, ACTR1B, NPC2, PTPRR, FAM76A, FAM107A, VANGL2, ARHGEF6, VMAC, NANP, IGSF21,
AGBL5, RUSC1, ALK, SYNE1, NDP, TFAP2B, CRTAM, WASF2, KCNK4, VPS13B, ZNF687, KNDC1, CCL20, C3orf70, CPN1, CALHM2, RIPOR2, IL22RA1, HSPB6, ZBTB42, GUCA1B, NEUROD2, SLC2A5, CBLN1, CDC42EP4,
VPS37D, SLC34A3, SYNGAP1, SERPINA7, GPR149, ZFP69, TAS2R38, RASA3, ACKR4, CXCL10, PGM5, MYO10, LAMB3, SPATC1, CCDC106, CRTAP, GDF9, FER, KCTD18, CAMKK2, TFB1M, UPK1A, EFEMP2, MST1R, HERPUD2,
HOPX, RIMS3, RANBP10, STRA6, TMIE, FAF2, SRM, LCORL, MTSS1, PATZ1, FAM107B, ALPL, HOOK2, ACMSD, TKFC, LZIC, NOL11, RALY, WDR36, CORIN, CTSG, NUP153, EFHB, ZNF23, CNRIP1,
TMEM213, ZNF280B, DNAJC19, TAS2R7, SMOX, SIX2, SORCS3, ATP2A3, BRD2, JPT2, SLC25A23, TNFRSF17, RHOBTB3, C6orf136, TMEM95, REV3L, KIT, SHPK, TM6SF1, OLFML1, ZWILCH, NOTCH2, OBSCN, GPR176, C10orf53,
SF3A1, CHN2, WFDC5, DDAH2, THAP2, TCF23, RDH11, NAALADL2, RHOG, PLA2G2D, WDR62, FOXR2, VWDE, CCDC85A, KIF3B, FANCA, UBN2, BMAL1, EHD2, SPTB, GJA5, C11orf97, CCR8, ZC3H18, ZNF474,
TTLL4, RAI2, PTPRZ1, CASQ2, F2RL3, HILPDA, ATP1B2, TMEM44, SNRNP40, PRR32, NOC2L, UGT2B10, CFAP206, ASB5, TNPO3, OR52H1, KCNC1, TFAP2A, TEX261, SRMS, TRPV4, TTLL5, CPM, ESAM, KBTBD11,
OPRD1, FCMR, SLC44A3, NME3, CCR3, SLCO4A1, ATP10B, ODF2, ARFIP1, ABLIM1, UPF1, SRL, TRPC3, SMC3, CCHCR1, PRMT2IP, TMEM232, DBI, APOA2, GPR63, HIPK2, HBEGF, NMU, POMT1, STYK1,
COL18A1, ABRAXAS1, ELOC, TGFB3, FOSB, HABP4, ZDHHC18, BCAT2, LOC100507656, MTCL1, ARHGAP26, TBX4, RNF19B, MRPS25, HIVEP2, IL24, RELN, CDK12, CCDC59, TPRG1L, PAXBP1, GINS4, DAB1, SLC22A8, EEF1D,
MTSS2, A2M, GRK2, GSKIP, SLC9A3, ITPRIPL2, RAMP2, TDRD3, ARAP1, CIMAP1D, RBM46, ZNF385B, BRPF3, PTPN22, THEM4, INPP5E, MYO9B, P2RX4, CAB39L, RAB39A, TMEM181, CACNA1S, IRF7, CAPN15, LHX1,
PLA2G2E, RAPGEFL1, MSR1, EPHB2, MDK, DUSP29, OAF, ACER1, ARHGEF37, PRDM16, RPS6KA5, PRSS45P, PLEKHO2, CCL13, FOXP4, ACOT2, CCPG1, MCCC2, TPST2, SYBU, TTR, ZIC1, WNT3, C8orf82, VAMP7,
PSD2, RFTN2, ATOX1, ADHFE1, BZW2, PHC2, GIGYF2, HOXB5, SLC25A20, PDE5A, PROSER1, CADM3, EGLN2, PHACTR3, MDFIC, SLC22A25, SMARCD2, DHTKD1, MTUS2, FSHR, CFAP65, PRRG1, RAD17, DTNA, TRMT9B,
SLC1A3, JMJD8, BARHL2, TJP2, PCSK6, KRT76, GNAQ, GLDC, CHST14, NXT2, LCAT, CLEC16A, C5orf52, NMNAT1, SKIDA1, CBLL1, SRRM4, ANO9, CEP76, TM9SF4, C8B, ABTB1, EMP2, CDIN1, IL21,
PRIMPOL, C10orf62, RASEF, MACO1, WASF3, MADD, PATL1, PRXL2C, GGN, TTLL3, ROBO4, LRRC58, B3GNT5, RAB4B, CPLANE2, FCGR1A, CREG1, GPC6, MRPL55, SLC17A5, SLC41A3, DMRT3, SMARCD1, GPR15, PEPD,
KIRREL3, GOLGA7B, SLC31A1, GRAP, EPN3, EPHA2, HOMER3, UNK, TMEM108, NAT8B, ANKAR, LSM2, ELL, KCTD15, CHAD, CKAP2, BANF1, PLXDC1, PTGER4, ZNF583, TIMP4, H4C16, MRGPRX3, SEPTIN9, BAG5,
VWA5B1, SCN5A, SLC12A4, DCTN1, USP10, DMRTC2, DNAJA4, SDCBP2, GDF2, PIEZO2, LDB2, PAQR6, DSC1, SH3PXD2A, SSPOP, INPP4A, FBRSL1, EHD4, FZD7, FSTL4, TEDC2, PLEKHD1, MMS19, DPF2, SPRY1,
GLI1, CNTF, OTOF, MEX3D, SOD3, TMEM247, EMC7, BRD10, ANKDD1B, NGDN, PGGT1B, MYOF, USPL1, BCL9L, PIDD1, SETX, ZNF12, GORASP2, CYSRT1, THNSL2, TBCD, RPH3AL, PSD4, ZNF292, PRDM9,
PAX6, YIPF6, ADAMTS7, MED18, GARIN2, MAPK14, LHX5, PPP6R2, TBC1D15, CALB2, NXNL1, COMMD3, ANXA7, ASXL1, CLRN1, WARS2, NLRP10, GABRR1, EFS, KDM5D, ARHGAP5, TFAM, DIPK2A, RAB11FIP4, STRN3,
SLC7A8, ZMYM4, COL4A5, OIT3, PIK3R6, FRS2, GGH, XKR7, PAX9, FGL2, LIN9, OCRL, SCN1B, STK36, LPP, SELL, POLR3GL, OTOA, TMT1B
